# IRF7

Organism: Homo sapiens
Source: Harmonizome dataset Pathway Commons Protein-Protein Interactions
Set type: interacting protein
Association: protein-protein associations from low-throughput or high-throughput protein-protein interaction data
Measurement: association by data aggregation

interferon regulatory factor 7. IRF7 encodes interferon regulatory factor 7, a member of the interferon regulatory transcription factor (IRF) family. IRF7 has been shown to play a role in the transcriptional activation of virus-inducible cellular genes, including interferon beta chain genes. Inducible expression of IRF7 is largely restricted to lymphoid tissue. Multiple IRF7 transcript variants have been identified, although the functional consequences of these have not yet been established. [provided by RefSeq, Jul 2008] (NCBI Entrez Gene Database, 3665)

Genes (109):
- ACADS (acyl-CoA dehydrogenase short chain)
- AIP (AHR interacting HSP90 co-chaperone)
- ALK (ALK receptor tyrosine kinase)
- ARAF (A-Raf proto-oncogene, serine/threonine kinase)
- ARHGAP9 (Rho GTPase activating protein 9)
- BMPR1B (bone morphogenetic protein receptor type 1B)
- CCDC47 (coiled-coil domain containing 47)
- CD14 (CD14 molecule)
- CDK13 (cyclin dependent kinase 13)
- CENPF (centromere protein F)
- CHUK (component of inhibitor of nuclear factor kappa B kinase complex)
- CREBBP (CREB binding lysine acetyltransferase)
- DEAF1 (DEAF1 transcription factor)
- DGKZ (diacylglycerol kinase zeta)
- DHX36 (DEAH-box helicase 36)
- EIF4B (eukaryotic translation initiation factor 4B)
- EP300 (EP300 lysine acetyltransferase)
- EPHA1 (EPH receptor A1)
- EPHB3 (EPH receptor B3)
- FADD (Fas associated via death domain)
- FN3K (fructosamine 3 kinase)
- GAK (cyclin G associated kinase)
- GCLM (glutamate-cysteine ligase modifier subunit)
- HACE1 (HECT domain and ankyrin repeat containing E3 ubiquitin protein ligase 1)
- IFIH1 (interferon induced with helicase C domain 1)
- IKBKE (inhibitor of nuclear factor kappa B kinase subunit epsilon)
- INSL6 (insulin like 6)
- INSR (insulin receptor)
- IQSEC1 (IQ motif and Sec7 domain ArfGEF 1)
- IRAK1 (interleukin 1 receptor associated kinase 1)
- IRAK4 (interleukin 1 receptor associated kinase 4)
- IRF3 (interferon regulatory factor 3)
- IRS4 (insulin receptor substrate 4)
- ITK (IL2 inducible T cell kinase)
- ITPR3 (inositol 1,4,5-trisphosphate receptor type 3)
- JAK2 (Janus kinase 2)
- JAK3 (Janus kinase 3)
- KAT2A (lysine acetyltransferase 2A)
- KAT2B (lysine acetyltransferase 2B)
- KRT18 (keratin 18)
- KRT74 (keratin 74)
- LMNB1 (lamin B1)
- LTN1 (listerin E3 ubiquitin protein ligase 1)
- LY96 (lymphocyte antigen 96)
- MAFB (MAF bZIP transcription factor B)
- MAP2K4 (mitogen-activated protein kinase kinase 4)
- MAP2K7 (mitogen-activated protein kinase kinase 7)
- MAP3K1 (mitogen-activated protein kinase kinase kinase 1)
- MAP3K5 (mitogen-activated protein kinase kinase kinase 5)
- MAPK8IP3 (mitogen-activated protein kinase 8 interacting protein 3)
- MARK1 (microtubule affinity regulating kinase 1)
- MAVS (mitochondrial antiviral signaling protein)
- MEP1B (meprin A subunit beta)
- MTIF2 (mitochondrial translational initiation factor 2)
- MYD88 (MYD88 innate immune signal transduction adaptor)
- MYLK (myosin light chain kinase)
- NMI (N-myc and STAT interactor)
- NPM1 (nucleophosmin 1)
- P4HA1 (prolyl 4-hydroxylase subunit alpha 1)
- PALD1 (phosphatase domain containing paladin 1)
- PDLIM5 (PDZ and LIM domain 5)
- PDX1 (pancreatic and duodenal homeobox 1)
- PIAS4 (protein inhibitor of activated STAT 4)
- PIK3R2 (phosphoinositide-3-kinase regulatory subunit 2)
- PLCB2 (phospholipase C beta 2)
- PLCG1 (phospholipase C gamma 1)
- PPP2R5E (protein phosphatase 2 regulatory subunit B'epsilon)
- PTPN11 (protein tyrosine phosphatase non-receptor type 11)
- PTPRK (protein tyrosine phosphatase receptor type K)
- RAB35 (RAB35, member RAS oncogene family)
- RAD17 (RAD17 checkpoint clamp loader component)
- RIGI (RNA sensor RIG-I)
- RNF135 (ring finger protein 135)
- SH3GL3 (SH3 domain containing GRB2 like 3, endophilin A3)
- SMAD2 (SMAD family member 2)
- SMAD3 (SMAD family member 3)
- SMAD4 (SMAD family member 4)
- SMC6 (structural maintenance of chromosomes 6)
- SOCS1 (suppressor of cytokine signaling 1)
- SOCS5 (suppressor of cytokine signaling 5)
- STAT3 (signal transducer and activator of transcription 3)
- SUMO1 (small ubiquitin like modifier 1)
- SUMO2 (small ubiquitin like modifier 2)
- SUMO3 (small ubiquitin like modifier 3)
- TANK (TRAF family member associated NFKB activator)
- TBK1 (TANK binding kinase 1)
- TGFBR1 (transforming growth factor beta receptor 1)
- TICAM1 (TIR domain containing adaptor molecule 1)
- TICAM2 (TIR domain containing adaptor molecule 2)
- TLK2 (tousled like kinase 2)
- TLR3 (toll like receptor 3)
- TLR4 (toll like receptor 4)
- TLR7 (toll like receptor 7)
- TLR8 (toll like receptor 8)
- TLR9 (toll like receptor 9)
- TNFAIP3 (TNF alpha induced protein 3)
- TRAF2 (TNF receptor associated factor 2)
- TRAF3 (TNF receptor associated factor 3)
- TRAF6 (TNF receptor associated factor 6)
- TRIM21 (tripartite motif containing 21)
- TRIM25 (tripartite motif containing 25)
- TRIM28 (tripartite motif containing 28)
- TRMT2A (tRNA methyltransferase 2A)
- TRMT61B (tRNA methyltransferase 61B)
- UBASH3A (ubiquitin associated and SH3 domain containing A)
- UBC (ubiquitin C)
- UBE2B (ubiquitin conjugating enzyme E2 B)
- UBE2N (ubiquitin conjugating enzyme E2 N)
- UBE2V1 (ubiquitin conjugating enzyme E2 V1)

Link: http://www.ncbi.nlm.nih.gov/gene/3665
